Organism: Homo sapiens
Source: Gene Ontology annotations
Aspect: biological process
Evidence codes: IEA electronic annotation; IMP mutant phenotype; ISS sequence or structural similarity

Genes annotated directly (3):
- HES1 (hes family bHLH transcription factor 1): involved in, IMP PMID:12032823
- HES5 (hes family bHLH transcription factor 5): involved in, ISS
- NOTCH1 (notch receptor 1): involved in, ISS; IEA

GO term: negative regulation of pro-B cell differentiation
Any process that stops, prevents or reduces the frequency, rate or extent of pro-B cell differentiation.
Identifier: GO:2000974
Synonyms: negative regulation of pro-B lymphocyte differentiation
Parent terms: is a negative regulation of lymphoid progenitor cell differentiation; is a regulation of pro-B cell differentiation
Regulates: negatively regulates pro-B cell differentiation
